# DNA replication, Okazaki fragment processing

Organism: Mus musculus
Source: Gene Ontology annotations
Aspect: biological process
Evidence codes: IEA electronic annotation; ISO sequence orthology; ISS sequence or structural similarity

The DNA metabolic process, occurring during lagging strand synthesis, by which RNA primers are removed from Okazaki fragments, the resulting gaps filled by DNA polymerization, and the ends ligated to form a continuous strand.

Genes annotated directly (1):
- Dna2 (DNA replication helicase/nuclease 2): involved in, ISS; IEA; ISO

Further genes annotated to more specific terms (1):
- Lig1 (ligase I, DNA, ATP-dependent)

Identifier: GO:0033567
Parent terms: is a DNA metabolic process; part of lagging strand elongation
Child terms with annotated genes: Okazaki fragment processing involved in mitotic DNA replication (1)
